Organism: Homo sapiens
Source: MSigDB 2026.2.Hs, GO biological process

Members (7):
CRHBP, GNRHR, GNRHR2, GPR173, MGARP, NR5A1, TCF12

Gene set: GOBP_RESPONSE_TO_GONADOTROPIN_RELEASING_HORMONE
response to gonadotropin-releasing hormone
Exact source: GO:0097210
